# Erf (Ets2 repressor factor)

Organism: Mus musculus
Source: ChIP-Atlas target genes
Method: ChIP-seq peaks within 1 kb of the transcription start site, averaged over public experiments; at most 1,000 genes are listed

Genes ranked by mean peak score (1000):
Poldip3 Naa35 Mfsd8 Ssbp1 Rps7 Rab33b Abhd18 Tmco1 Zbtb40 Ddx20 Nop14 Grk4 Gpbp1 Ttc14 Cct8 Crebzf Wdr27 1600012H06Rik Eif4a3 Rnpc3 Rraga Rpl26 Tspyl1 Zfp317 Rps3a1
Denr Ppp4r3b Rfesd Lamp1 Micu2 Dguok Vps4b Mob1a Cct5 Atpsckmt Atf2 Dbr1 Slc39a9 Erh Creld2 Alg12 Map3k7 Ube2d3 Hspa4 Zzz3 Wdr73 Smim10l1 Gpatch3 Sec23ip Luc7l2
Zfp91 Srcap Lpxn Haspin Nsun3 Puf60 Mms22l Mapk14 Xpc Lsm3 Agl Psmb2 Rbm26 Uhrf2 4833439L19Rik Tmem209 Ssmem1 Stxbp4 Cox11 Coq9 Ciapin1 Tasor2 Septin7 Myef2 Mrtfb
Nudt1 Ramac Scamp5 Tcf25 Ireb2 Sipa1l1 Ska3 Mrpl57 Ssr4 Idh3g Camk2d Micos10 Herc1 Slc25a4 Ddhd2 Ptpn4 Rpl10a Glce Ercc6l2 Npm1 Rps28 Ndufa7 Asph Copb2 Ptgr2
Slc15a4 Ikzf5 Acadsb Tubgcp5 Kazald1 Rpl12 Lrsam1 Sap18b Sap18 Wdr6 Qrich1 Rc3h2 Lrif1 Prdx1 Tas1r1 Nol9 Mre11a Ankrd49 Ankfy1 Mpc2 Dcaf6 Fam76a Srsf10 Sugp1 Mau2
Trappc2 Ofd1 Eif5 Cdk12 Josd2 Btbd10 Arf3 Supt5 Styxl1 Mdh2 Lsm14a Hsbp1 Mettl16 Edrf1 Rnf4 Rpl7a Med22 Zcchc14 Chuk Adnp Spdl1 Polr2b Noa1 Phf12 Slc35b4
Ncapg2 Suv39h1 Mrps14 Pibf1 Dis3 Srp19 Dnajb4 Fubp1 Ncoa4 Rps19 Ahctf1 Cdc20 Smdt1 Atf7 Ino80 Slc12a2 Mrpl40 Hira Prpf4 Cdc26 Cdc45 Sec62 Psmd5 Rbm39 Zkscan2
Mob1b Rps6 Fadd Pcnt Brf1 Nup58 Vmac Ndufa11 Csde1 Drg1 Nanp Exo5 Akap11 Yipf3 Polr1c Smarca5 Lsm8 Banp Wdr77 Atp5pb Matr3 Cul5 Ppm1g Tmem116 Erp29
Zfp386 Gdi2 Snrpg Smg5 1110004F10Rik Vdac3 Ncapg Dctn2 Tmem129 Tacc3 Spsb3 Nubp2 Cdc5l Zfp566 Pmf1 Rab5c Naa38 Cyb5d1 Slc39a7 Rxrb Etf1 Spc25 Ift74 Ergic2 Asxl1
Pnpla6 Timm17a Nudt2 Kif24 Snx5 Mgme1 Etfa Dnajc27 Nol11 Zfp286 Cd2bp2 Rpl17 Tmem107 Taok1 Rab6a Thada BC004004 Lyrm7 Slc5a6 Atraid Mcts2 Cd2ap Troap Dffa Cry2
Nfyc Get4 Xpnpep3 St13 Mbtps1 Nktr Mak16 Tcf3 Rpp38 Ell Chaf1a Txndc9 Eif5b Icmt Thap1 Hspe1 Hspd1 Abi1 Tmem134 Aip Cenpt Ubr3 Gmppa Trp53 Timm13
Rmi1 Hnrnpk Ehd1 Sf3a2 Plekhj1 Stx4a B230219D22Rik Rbm15 Huwe1 Siah1b Mrps7 Gga3 Ccdc107 Zmym3 Kin Atp5f1c Ccdc62 Wrap53 Bola1 Smndc1 Supt16 Nucks1 Zfc3h1 Thap2 Mars1
Gpr19 Tab3 Sprtn Exoc8 Nucleolin Cand1 Ttll9 Bckdk Ralbp1 Psph Cct6a Pop7 Pcmtd1 Dars1 Stk38l Rfx1 Relch Pik3r2 Pign Dohh Vamp3 Me2 Ift46 Tmem18 Tnfaip1
Ints9 Ift20 Hmbox1 Polr2e Plod2 Yod1 Tab2 Rps15 Tti2 Bzw1 Ppip5k2 Gin1 Strip1 Golm2 Dhx9 Atf4 Atxn2l Thoc1 Nsd3 Phf5a Aco2 Pbld2 Hnrnph3 Med1 Stag3
Gpc2 Dzip3 Cip2a Mysm1 Hells Rfc5 Nprl3 Nkrf Parp2 Ttc32 Med16 Alyref2 Dgke Rps11 Rps15a Tmx3 Wrnip1 Fundc2 Taf11 Mrpl28 Hdac6 Rps2 Carmil1 Akap1 Rpl27a
Dnajc12 Xrra1 Spcs2 Rabgef1 Wdr44 Hspa12a Eno4 Tmem127 Ciao1 Marchf7 Smc1b Ssbp4 Tnrc6b Rpl27 Churc1 Adss Cabin1 Khsrp Exosc10 Map2k2 Cacybp Kctd5 BC003965 Atp5mc1 Bclaf1
Ube3a Ccnt1 Thap7 Tmem183a Asmt Tex9 Map10 Srsf4 Agbl3 Srp72 Grcc10 Lrrc28 Kpna2 Yy1 Ogdh Dmxl1 Mafg Tdp2 Acot13 Rdm1 Dynlt2a2 Dynlt2a3 Tpr Odr4 Lgals8
Tcte3 Snrnp70 Chst12 Taf1d Bkgd Arl2bp Flad1 Shprh Zfp455 Trappc1 Cntrob Eapp Bod1 Lyrm4 Fars2 Cep350 Serbp1 Mapkapk2 Usp5 Cdca3 Ate1 Riok2 Tssc4 Cops3 Qtman
Mccc2 Hyou1 Cnbp Oasl1 Csnk1g3 Mmaa Tsr1 Sgsm2 Naa25 Ptges3 Mphosph6 Slc25a28 Spata33 Chmp1a Dido1 Ermardl1 Zfp346 4930503B20Rik Cry1 Ankrd17 Laptm4a Clba1 Thap11 Pknox1 Incenp
Prdx4 Clptm1 Ints13 Fgfr1op2 Ermard Srsf5 Rpl35 Snapin Zfp512b Setdb2 Gm45935 Cab39l Gtpbp2 Ermardl2 Fzd6 Nagpa Uspl1 Smarcd2 Leng8 Ddx3x Xndc1 Rnf121 Gid8 Vta1 Usp53
Fancc Pam16 Rmp64 Ghitm Tmem259 Hspa8 Cyrib Smg7 Utp3 Fbxw11 Ankrd13c Btrc Ppcdc Usp37 Cnot9 Ggnbp2 Taf7 Zwilch Rpl4 Unk Zfp33b Jtb Yif1b Vmp1 Ptrh2
Foxp2 Chordc1 Bche Pradc1 Cct7 Wnk1 Zfp219 Cox7b Zfp827 Bcas3 Prkdc Mcm4 Sowahc Septin10 Srsf3 Rbpj Magoh Nmd3 Upf3a Usp47 Cnot6l Spg11 Ppp1r12a Zfp398 Srrt
Zfp53 Abcb8 Iqgap3 Trp53rkb Ube2d2a Cwc22 Hjurp A730008H23Rik Rpl19 Eif2ak2 Ube2j2 Sf3b5 Gdf1 Cers1 Rps20 Tspyl4 Cyb5r4 Nup62 Il4i1b Atf5 Tkt Pfkfb2 Ccnj Fsip1 Mtfr1l
Exoc2 Mettl6 Eaf1 Cnot3 Ddx23 Trim26 Snupn Spdye4b Rbak Aga Eaf2 Atxn10 Bmf Zc3hav1 Zfp867 Lin7c Mgrn1 Wbp11 BC049715 Abl1 Sec63 Epm2a Haus4 Nrbf2 Fam135a
Wac Sirt6 Ankrd24 Sf3b2 Kmt2b Upf3b Eif2s2 E2f4 Snrnp200 1810024B03Rik Rictor Tmem41b Sp2 Stn1 Eif2s1 Atp6v1d Dhrs13 Gga1 Atg16l1 Fbxw7 Canx Spty2d1 Fyco1 Abcb7 Slc39a3
Nfatc3 1110002E22Rik Mettl8 Dcaf17 Pigyl Mrpl44 Kmt2a Zfp719 Nptn Zfp668 Zfp646 Jarid2 Mpv17l2 Cetn3 Sec24c Tfpt Prpf31 Fign Zbtb2 Cnpy2 Ube2f Capn15 Nsun4 Elavl1 Cpsf1
Erlin1 Megf8 Rab36 Taco1 Dus1l Mcl1 Abcc5 Vps35 Orc6 Smc1a Ribc1 Rpl23a Tnfaip3 Thtpa Rapgef6 Ino80d Cep85 Haus1 Ap4e1 Fbxl14 Dcp1a Ube2i Ubac2 Ppp1r15a Plekha4
Mrpl21 Ighmbp2 Nip7 Cog8 Txnl4b Ippk Dhx38 Larp4b Prkcsh Odad3 Sephs1 Arhgap35 Pcid2 Cul4a Yipf2 Timm29 Dnaja1 Krr1 Lrpap1 Nme1 Rfwd3 Dck Sharpin Maf1 Ppil3
Nif3l1 Nutf2 Trip12 Fbxo36 Rad23a Sspn Ctdp1 Itgb1bp1 Cpsf3 Gtf3c6 Sfswap Gorasp2 Npas4 Gpn3 Fam216a Ash2l Ptpa Porcn Crat Srebf1 Zbtb42 Hsp90ab1 Gspt1 Ece1 Ube2g2
Hmgb3 Ep400 Smad1 Ndufv1 Pxmp2 Pole Asb7 Slc33a1 Mrpl39 Tfip11 Ccnl2 Hsp90aa1 Sh3bgrl Mideas Nup133 G3bp1 Ercc5 Drg2 Cdiptos Cdipt Hacl2 Fam149b Ecd Klhdc4 Nvl
Tgoln2 Tgoln1 Zcwpw1 Sumf1 Mepce Nipsnap2 Calm3 Mon1b Fzd1 Nuf2 Aaas Top3a Smcr8 Trp53rka Qki Slc25a11 Rnf167 Sdr39u1 Pals1 Cfap97 Reps1 Trim24 Ints7 Dtl Ublcp1
Ap2b1 Ifrd1 Tcea1 Dph6 Thumpd3 Stimate Mettl25 Ccdc59 Hsph1 Tzmp1 Zfp941 Pole3 4933430I17Rik Cdk11b Zdhhc17 Polg Rhob Rnf8 Frg1 Smarcad1 Prickle1 Ing4 Dhrs9 Snrnp27 Arhgef12
Mlec Rbsn Ppp3cb Nup214 Snrpc Trappc9 Ptpmt1 Pbrm1 Dffb Cep104 Pgam5 Tatdn3 Nsl1 Zfp560 Tbc1d9 Cnot10 Spink10 Fbxo38 Cops7a Tsku G3bp2 Ddost Ints12 Gstcd Ppm1d
Gdpgp1 Cib1 Aktip Ppp1r2 Pih1d2 Nkapd1 Ric8b Ppm1a Rnf149 Mrpl30 Mitd1 Smc4 Med23 Ift80 Lman2 Fbn1 Zfp446 Crtc1 Nop58 Exosc8 Alg5 Rpl29 Eif3a Cox7a2 Tpp2
Polr3b Glis1 Mrpl1 Itprid2 Rpl28 Stx16 Scrib Mrps31 Pigm Eif3e Wdr41 Daxx Invs Erp44 Atp5mc3 Rtca Acad9 Mrpl34 Abhd8 Tsnax Rangap1 Mphosph8 Vrk1 Commd1 Rhbdd3
Ewsr1 Morc3 Appl1 Isy1 Polr3h Rdh14 Ppan Endov Tex14 Prps1l3 Mipol1 Eef1a1 Svop Ric8a Bet1l Ptpn23 Exosc4 Zbtb45 Dnai3 Dhx8 Dapk3 Nup54 Sec13 Sft2d1 Adamts7
Ruvbl1 Chchd2 Ap5s1 Sf3a3 Opa1 Nsfl1c Cyc1 Ptrhd1 Ndufs7 Cenpo Cenpb Dhrs11 Tsg101 Cse1l Ndufaf1 Dpy19l3 Med7 Csnk2a1 Ift56 Dnajc24 Pa2g4 Mcm7 Hinfp Ap4m1 Mrps18c
Helq Fus Smu1 Cltc Snx1 Rab21 Kpna1 Exoc3 Ddx18 Ogfod2 Cmtm7 Sephs2 Nudt5 Cdc123 Pcm1 Polr2d Echdc3 Mettl3 Klhl20 Dync2i2 Ggnbp1 Bak1 Gclm Ddx46 Pgs1
Tssk6 Ndufa13 Rps19bp1 Vps52 Tsc22d4 Rps18 Med17 Atxn7l3b Mff Cacfd1 Psmg3 Rps17 Wdr25 Wars1 Arid3a Htra2 Nr1h2 Rchy1 Ncbp2 Ncbp2as2 Zfp638 Snrpe Lsg1 Pold3 Mrpl20
Gpank1 Csnk2b Ttc1 Rer1 Morn1 Tbck Aimp1 Scg3 Prdm9 H3c14 H2ac19 H2ac18 Hmgxb4 Zfp408 Zpbp Nudt15 Eif3f Rbm6 H3c15 Mtg1 Nudcd1 Eny2 Pan3 Mob4 Slc35a1
